Transcription factor: ZBTB33 (zinc finger and BTB domain containing 33)
Species: Homo sapiens
Database: ChEA3 tissue library, adipose
Content: genes co-expressed with the factor in samples of this tissue

Co-expressed genes (300):
SNRNP48, CGGBP1, METTL14, ZNF24, TTC33, ZBTB6, EXOC5, ZBTB1, CEP120, ZNF770, CPNE3, UFL1, FPGT, ZNF354C, TRMT1L, OXR1, CMTR2, SEPSECS, HCFC2, ZNF501, TRMT13, ATF2, FAR1, CASD1, NUDT21,
MYNN, SMAD5, CEP57, MAP3K7, ETAA1, BNIP2, TRIM23, LRRC40, GABPA, DHX40, PRPF40A, ZBTB26, OTUD6B, ELMOD2, APPL1, ATP6V1C1, ZNF12, ARL5A, DCAF17, DNAJB14, SACM1L, SMARCAD1, LIG4, ASB7, RNF170,
NUP54, RAB33B, ITCH, BMI1, PDIK1L, KRR1, MFSD8, CUL5, FBXO3, FBXL3, ARB2A, FHIP2A, FYTTD1, TMX3, ZNF181, FAM8A1, GPBP1, THAP12, TBK1, CHIC1, TBC1D23, APPBP2, DPP8, ZBTB11, TFAM,
RYK, SREK1IP1, TM9SF3, POLR2M, G2E3, KLHL28, USP1, ZBTB41, RCBTB1, MTREX, STAM2, ABRAXAS2, NAA30, SPIN1, URI1, PLEKHF2, SNX14, ATG4C, ODR4, BBS10, AP1AR, ZFR, PRKAR1A, YES1, ZDHHC17,
TAF9B, AFTPH, ZMYND11, RBAK, ANKIB1, ZNF230, CEP44, PCMTD1, BIRC2, ZNF84, TMEM168, LMBRD2, NUDT12, PKN2, KLHL20, RB1CC1, RECQL, CCNT2, TSNAX, ZNF449, SENP6, DCUN1D4, NBN, SLU7, ZMYM1,
BRCC3, LBR, SLC25A40, ACBD5, CDC27, C11orf58, SOCS4, USP12, VEZT, VPS4B, ABHD13, PJA2, PRKD3, PDCD6IP, CD2AP, FOXN2, ZNF25, SERINC1, SF3B1, ZC3H11A, ATE1, RASA2, ZNF441, MATR3, KRIT1,
SKAP2, UBXN4, CHUK, CPSF6, ACTR6, BTBD1, FBXO28, ANKRD49, ARHGAP12, TSLIG2, PDS5A, MIS18BP1, SLC25A36, ZNF615, TMEM167B, MAPK8, HSF2, AGPS, ATAD1, CCDC39, RNF138, NXT2, ABCD3, XPO1, TSN,
CEPT1, CAPZA2, BCLAF1, CUL2, IKZF5, RP11-835E18.4, IMPACT, TRAPPC6B, CBR4, ZNF350, FAM20B, ZRANB2, PRKACB, PRP4K, LAMTOR3, OSTCP1, MIER3, PRKAA1, CHM, USP47, TRMT5, TIA1, TTF1, RBM45, AGTPBP1,
RNF139, RANBP6, COIL, JRKL, THUMPD1, ZNF148, PCGF5, AZI2, BTAF1, FCHO2, RAD21, CHMP2B, TASOR, ANGEL2, CERT1, ZDHHC21, CCDC50, EFCAB7, TDP2, PPP4R3B, TUBE1, RLIG1, ZNF597, ZMYM5, TLCD4-RWDD3,
ZNF92, HBP1, SLK, PPP2R5C, UFM1, LTN1, CLCN3, SLC26A2, PTAR1, ARL14EP, SAXO6, WASHC4, PPP1CB, MTNAP1, RPAP3, IFNAR1, UBA5, GXYLT1, RIOK3, HAUS6, CD164, KTN1, CUL4A, USPL1, NAA16,
CMPK1, ZBTB44, FBXO38, SCFD1, FAM217B, PUS10, SPAST, PCMTD2, NKAPD1, AP3M2, TOP2B, SMAD4, MED7, NAPEPLD, MARCHF7, ENOX2, MBTD1, SMC5, INTS2, SLC25A46, NR3C1, CD46, RELCH, UBL3, ARHGAP19,
ALKBH8, TMEM106B, SDAD1, PTER, ZNF146, ZCCHC10, CLIP4, LRRCC1, ZFAND1, TOPBP1, WDR5B, PAFAH1B1, EEF1AKMT2, PHF10, KCTD9, CRBN, SUZ12, TNKS2, ZZZ3, C2orf69, CDV3, PPM1A, PGGT1B, LANCL1, PCNP
